DG(18:3n6/0:0/20:3n6)
Homo sapiens, Harmonizome dataset HMDB Metabolites of Enzymes

Link: http://www.hmdb.ca/metabolites/HMDB56298
Set type: metabolite
Association: protein-metabolite associations by manual literature curation
Measurement: association by literature curation

Genes (108):
- LIPG (lipase G, endothelial type)
- TRPC3 (transient receptor potential cation channel subfamily C member 3)
- PLCB4 (phospholipase C beta 4)
- CDC42BPA (CDC42 binding protein kinase alpha)
- AGK (acylglycerol kinase)
- AWAT1 (acyl-CoA wax alcohol acyltransferase 1)
- ARHGAP29 (Rho GTPase activating protein 29)
- RAPGEF2 (Rap guanine nucleotide exchange factor 2)
- PGS1 (phosphatidylglycerophosphate synthase 1)
- ARHGEF2 (Rho/Rac guanine nucleotide exchange factor 2)
- RASGRP1 (RAS guanyl releasing protein 1)
- UNC13B (unc-13 homolog B)
- DGAT2 (diacylglycerol O-acyltransferase 2)
- VAV3 (vav guanine nucleotide exchange factor 3)
- PNPLA2 (patatin like domain 2, triacylglycerol lipase)
- MOGAT3 (monoacylglycerol O-acyltransferase 3)
- DGKG (diacylglycerol kinase gamma)
- DGKQ (diacylglycerol kinase theta)
- PNPLA4 (patatin like domain 4, phospholipase and triacylglycerol lipase)
- LIPC (lipase C, hepatic type)
- PRKCI (protein kinase C iota)
- PNLIPRP2 (pancreatic lipase related protein 2 (gene/pseudogene))
- PRKCD (protein kinase C delta)
- PRKCQ (protein kinase C theta)
- LIPE (lipase E, hormone sensitive type)
- PRKD3 (protein kinase D3)
- CDS2 (CDP-diacylglycerol synthase 2)
- DGKB (diacylglycerol kinase beta)
- PNLIPRP3 (pancreatic lipase related protein 3)
- ARAF (A-Raf proto-oncogene, serine/threonine kinase)
- RASSF1 (Ras association domain family member 1)
- PLCB3 (phospholipase C beta 3)
- PLCD4 (phospholipase C delta 4)
- DAGLB (diacylglycerol lipase beta)
- PRKCA (protein kinase C alpha)
- KSR2 (kinase suppressor of ras 2)
- GMIP (GEM interacting protein)
- PNPLA3 (patatin like domain 3, 1-acylglycerol-3-phosphate O-acyltransferase)
- DGKE (diacylglycerol kinase epsilon)
- LPL (lipoprotein lipase)
- DGAT2L6 (diacylglycerol O-acyltransferase 2 like 6)
- PLCB2 (phospholipase C beta 2)
- MOGAT2 (monoacylglycerol O-acyltransferase 2)
- PLEKHM1 (pleckstrin homology and RUN domain containing M1)
- DEF8 (differentially expressed in FDCP 8 homolog)
- PRKCH (protein kinase C eta)
- VAV2 (vav guanine nucleotide exchange factor 2)
- PLPP1 (phospholipid phosphatase 1)
- TNS2 (tensin 2)
- RASGRP2 (RAS guanyl releasing protein 2)
- CDC42BPB (CDC42 binding protein kinase beta)
- AKAP13 (A-kinase anchoring protein 13)
- DGAT1 (diacylglycerol O-acyltransferase 1)
- PITPNM1 (phosphatidylinositol transfer protein membrane associated 1)
- SLC27A1 (solute carrier family 27 member 1)
- KSR1 (kinase suppressor of ras 1)
- PRKCG (protein kinase C gamma)
- DGKH (diacylglycerol kinase eta)
- CIT (citron rho-interacting serine/threonine kinase)
- RAF1 (Raf-1 proto-oncogene, serine/threonine kinase)
- PLCZ1 (phospholipase C zeta 1)
- PRKCZ (protein kinase C zeta)
- PNLIPRP1 (pancreatic lipase related protein 1)
- ARHGEF28 (Rho guanine nucleotide exchange factor 28)
- UNC13A (unc-13 homolog A)
- CDS1 (CDP-diacylglycerol synthase 1)
- SGMS2 (sphingomyelin synthase 2)
- GAL3ST1 (galactose-3-O-sulfotransferase 1)
- PRKCB (protein kinase C beta)
- DAGLA (diacylglycerol lipase alpha)
- PLCH2 (phospholipase C eta 2)
- CDIPT (CDP-diacylglycerol--inositol 3-phosphatidyltransferase)
- TRPC7 (transient receptor potential cation channel subfamily C member 7)
- PLPP3 (phospholipid phosphatase 3)
- DGKI (diacylglycerol kinase iota)
- TRPC6 (transient receptor potential cation channel subfamily C member 6)
- CDC42BPG (CDC42 binding protein kinase gamma)
- RASGRP4 (RAS guanyl releasing protein 4)
- PLCB1 (phospholipase C beta 1)
- DGKA (diacylglycerol kinase alpha)
- PLCG1 (phospholipase C gamma 1)
- CHPT1 (choline phosphotransferase 1)
- PRKD2 (protein kinase D2)
- AWAT2 (acyl-CoA wax alcohol acyltransferase 2)
- PLCE1 (phospholipase C epsilon 1)
- SGMS1 (sphingomyelin synthase 1)
- PLCD3 (phospholipase C delta 3)
- ARHGAP45 (Rho GTPase activating protein 45)
- PRKCE (protein kinase C epsilon)
- ROCK2 (Rho associated coiled-coil containing protein kinase 2)
- BRAF (B-Raf proto-oncogene, serine/threonine kinase)
- PLCD1 (phospholipase C delta 1)
- PLCG2 (phospholipase C gamma 2)
- PLPP2 (phospholipid phosphatase 2)
- PLCH1 (phospholipase C eta 1)
- STAC3 (SH3 and cysteine rich domain 3)
- LIPF (lipase F, gastric type)
- PCYT1A (phosphate cytidylyltransferase 1A, choline)
- PNLIP (pancreatic lipase)
- PRKD1 (protein kinase D1)
- DGKK (diacylglycerol kinase kappa)
- UNC13C (unc-13 homolog C)
- MOGAT1 (monoacylglycerol O-acyltransferase 1)
- PLEKHM3 (pleckstrin homology domain containing M3)
- CEL (carboxyl ester lipase)
- MYO9B (myosin IXB)
- ROCK1 (Rho associated coiled-coil containing protein kinase 1)
- DGKD (diacylglycerol kinase delta)
